metallopeptidase activity (GO:0008237)
Saccharomyces cerevisiae, YeastEnrichr library GO Molecular Function 2018

Set type: genes annotated to a Gene Ontology molecular function

Genes (18):
- PRD1 (metalloendopeptidase)
- RRI1 (COP9 signalosome catalytic subunit RRI1)
- AXL1 (Axl1p)
- MAS1 (mitochondrial processing peptidase)
- STE23 (metalloendopeptidase)
- YTA12 (m-AAA protease subunit YTA12)
- OCT1 (metalloendopeptidase)
- COR1 (ubiquinol--cytochrome-c reductase subunit COR1)
- ECM14 (putative metallocarboxypeptidase)
- QCR2 (ubiquinol--cytochrome-c reductase subunit 2)
- AFG3 (AAA family ATPase AFG3)
- RCE1 (CAAX prenyl protease)
- CYM1 (pitrilysin family metalloprotease)
- WSS1 (metalloendopeptidase WSS1)
- STE24 (zinc metalloprotease)
- OMA1 (metalloendopeptidase)
- RPN11 (proteasome regulatory particle lid subunit RPN11)
- MAS2 (mitochondrial-processing protease subunit alpha)
